# limb bud formation (GO:0060174)

Organism: Danio rerio
Source: FishEnrichr library GO Biological Process GeneRIF Predicted zscore
Set type: genes predicted for the term from their co-expression with genes already linked to it

Genes (71):
ackr3b, adgrg6, ajuba, amotl2a, and2, boc, calcrla, cdh2, cdon, col12a1a, col18a1a, col1a1a, col1a1b, col2a1b, col4a5, col4a6, crabp2a, dlx3b, dlx5a, ednraa, enpp2, ephb4b, evx2, ewsr1a, fgfr2,
foxc1b, fzd2, fzd7a, gpc4, hmcn2, id1, inppl1a, isl2a, ism1, itga8, jam3b, kitlga, lum, mmp11a, mmp14a, mmp2, myh10, net1, nr2f1a, pax6b, pax9, pcdh18b, pdgfra, plod1a, qkia,
rab11a, sfrp1a, six3b, slit3, smad1, smo, sox11a, sox9a, sp9, sparc, tfap2a, thbs4b, tp53bp2a, tp63, twist3, vsx1, vwa2, wls, wnt5b, yap1, ybx1
